Organism: Homo sapiens
Source: CellMarker 2.0
Tissue: Peripheral blood
Condition: normal

Marker genes (2):
- IL7R (interleukin 7 receptor): reported as CD127; experiment (PMID 28777444)
- CD3: experiment (PMID 28777444)

Cell type: IL-17Ralpha T cell, Peripheral blood
Cell Ontology: CL:0000084
Papers: Intracellular Cytokine Detection by Flow Cytometry in Surface Marker-Defined Human Peripheral Blood Mononuclear T Cells. Current protocols in toxicology 2017 (PMID 28777444)
